# copper chaperone activity

Organism: Candida albicans SC5314
Source: Gene Ontology annotations
Aspect: molecular function
Evidence codes: IBA biological aspect of ancestor; IEA electronic annotation

Directly binding to and delivering copper ions to a target protein.

Genes annotated directly (4):
- ATX1 (copper metallochaperone): enables, IBA
- SCO1 (Cu-binding protein): enables, IEA
- COX17 (copper metallochaperone): enables, IBA
- CCS1 (copper chaperone): enables, IEA

Identifier: GO:0016531
Synonyms: copper carrier activity
Parent terms: is a metallochaperone activity
Child terms with annotated genes: superoxide dismutase copper chaperone activity (1)
